Tequatrovirus T4: curated Gene Ontology annotations
Source: UniProt-GOA
Evidence codes: EXP inferred from experiment; IDA direct assay; IGI genetic interaction; IMP mutant phenotype; IPI physical interaction; ISS sequence or structural similarity

DNA topoisomerase type II (double strand cut, ATP-hydrolyzing) complex (cellular component, GO:0009330)
- 60 (DNA topoisomerase small subunit): part of, IMP PMID:6296073

host cell periplasmic space (cellular component, GO:0044229)
- rI (Antiholin): located in, EXP PMID:34456892
- sp (Protein spackle): located in, EXP PMID:32987925

host cell plasma membrane (cellular component, GO:0020002)
- imm (Immunity protein): located in, EXP PMID:8331731
- rI: part of, IDA PMID:17693511
- 20 (Portal protein): part of, IDA PMID:22855489

protein-containing complex (cellular component, GO:0032991)
- 52 (DNA topoisomerase medium subunit): part of, IDA PMID:226976
- 60: part of, IDA PMID:226976
- 39 (DNA topoisomerase large subunit): part of, IDA PMID:226976

ribonucleoside-diphosphate reductase complex (cellular component, GO:0005971)
- NRDA (Ribonucleoside-diphosphate reductase subunit alpha): part of, IDA PMID:809436

transcription repressor complex (cellular component, GO:0017053)
- ITEVIR (Intron-associated endonuclease 1): part of, IMP PMID:15361856

viral capsid (cellular component, GO:0019028)
- gp23 (Major capsid protein): part of, IDA PMID:4920094

viral capsid, decoration (cellular component, GO:0098021)
- soc (Small outer capsid protein): part of, IMP PMID:28893988

viral portal complex (cellular component, GO:0046798)
- 20: part of, IDA PMID:26144253

viral terminase complex (cellular component, GO:0043493)
- 16 (Terminase, small subunit): part of, IDA PMID:19561086

viral terminase, large subunit (cellular component, GO:0098009)
- 17 (Terminase, large subunit): part of, IDA PMID:18627466

virus tail (cellular component, GO:0098015)
- 27 (Baseplate central spike complex protein gp27): located in, IDA PMID:15701513
- 5 (Pre-baseplate central spike protein Gp5): located in, IMP PMID:15701513

virus tail, baseplate (cellular component, GO:0098025)
- 9 (Baseplate protein gp9): located in, IDA PMID:27193680
- 6 (Baseplate wedge protein gp6): part of, IDA PMID:2403438; located in, IDA PMID:27193680
- 27: located in, IDA PMID:27193680
- 5: located in, IDA PMID:27193680
- 53 (Baseplate wedge protein gp53): located in, IDA PMID:27193680
- 54 (Baseplate tail-tube junction protein gp54): located in, IDA PMID:27193680
- 25 (Baseplate wedge protein gp25): located in, IDA PMID:27193680
- 12 (Short tail fiber protein gp12): located in, IDA PMID:27193680
- 8 (Baseplate wedge protein gp8): located in, IDA PMID:27193680
- 7 (Baseplate wedge protein gp7): located in, IDA PMID:27193680
- 5.4 (Baseplate puncturing device gp5.4): part of, IDA PMID:10217762; part of, IDA PMID:3157805; located in, IDA PMID:27193680
- 48 (Baseplate tail-tube junction protein gp48): located in, IDA PMID:27193680
- 11 (Baseplate wedge protein gp11): located in, IDA PMID:27193680
- 10 (Baseplate wedge protein gp10): located in, IDA PMID:27193680

virus tail, sheath (cellular component, GO:0098027)
- 18 (Tail sheath protein): located in, IDA PMID:19229296

virus tail, tube (cellular component, GO:0098026)
- 19 (Tail tube protein gp19): located in, IDA PMID:2963141

DNA replication, removal of RNA primer (biological process, GO:0043137)
- rnh (Ribonuclease H): involved in, IDA PMID:1703156

DNA synthesis involved in DNA replication (biological process, GO:0090592)
- repEA (DNA replication protein repEA): involved in, IMP PMID:10559179

bidirectional double-stranded viral DNA replication (biological process, GO:0039686)
- 59 (DNA helicase assembly protein): involved in, IDA PMID:15781450
- 41 (DnaB-like replicative helicase): involved in, IDA PMID:15781450
- 43 (DNA-directed DNA polymerase): involved in, IDA PMID:6971292
- 32 (Single-stranded DNA-binding protein): involved in, IDA PMID:15781450
- 44 (Sliding-clamp-loader large subunit): involved in, IDA PMID:6971292
- 62 (Sliding-clamp-loader small subunit): involved in, IDA PMID:6971292
- 45 (Sliding clamp): involved in, IDA PMID:6971292

methylation (biological process, GO:0032259)
- DAM (DNA adenine methylase): involved in, IMP PMID:2510127

negative regulation of DNA-templated transcription (biological process, GO:0045892)
- ITEVIR: involved in, IMP PMID:15361856

regulation of viral transcription (biological process, GO:0046782)
- alt (NAD(+)--arginine ADP-ribosyltransferase): involved in, IDA PMID:9193638

superinfection exclusion (biological process, GO:0098669)
- sp: involved in, IDA PMID:4589853; involved in, IDA PMID:33214665; involved in, IDA PMID:32987925

symbiont entry into host (biological process, GO:0044409)
- 5: involved in, IDA PMID:3157805

symbiont entry into host cell (biological process, GO:0046718)
- 5: involved in, IMP PMID:15701513

symbiont-mediated suppression of host transcription (biological process, GO:0039653)
- alc (Protein alc): involved in, IMP PMID:2185231

viral DNA genome replication (biological process, GO:0039693)
- 61 (DNA primase): involved in, IDA PMID:2422175
- 45: involved in, IMP PMID:10535942

viral capsid assembly (biological process, GO:0019069)
- 31 (Capsid assembly protein Gp31): involved in, IDA PMID:416025

viral genome packaging (biological process, GO:0019072)
- 17: involved in, IDA PMID:18627466

viral procapsid maturation (biological process, GO:0046797)
- 17: involved in, IDA PMID:660719

viral release from host cell by cytolysis (biological process, GO:0044659)
- y13J (Spanin, outer lipoprotein subunit): involved in, IGI with UniProtKB:P39504 PMID:17900620
- y13K (Spanin, inner membrane subunit): involved in, IGI with UniProtKB:P39503 PMID:17900620

viral transcription (biological process, GO:0019083)
- 45: involved in, IDA PMID:33602900

virus tail fiber assembly (biological process, GO:0098004)
- 63 (RNA ligase 1): involved in, IMP PMID:333436
- 57 (Tail fiber assembly helper protein): involved in, IDA PMID:8892827

3'-5' exonuclease activity (molecular function, GO:0008408)
- 43: enables, IMP PMID:15037066; enables, IDA PMID:8262948

5'-3' DNA helicase activity (molecular function, GO:0043139)
- dda (ATP-dependent DNA helicase dda): enables, EXP PMID:17823128; enables, EXP PMID:12411580

5'-3' RNA exonuclease activity (molecular function, GO:0004534)
- rnh: enables, IDA PMID:1703156

ATP hydrolysis activity (molecular function, GO:0016887)
- 17: enables, IMP PMID:19109896
- 44: enables, IDA PMID:18676368
- dda: enables, EXP PMID:1328208
- uvsW (ATP-dependent DNA helicase uvsW): enables, EXP PMID:17092935; enables, EXP PMID:9233823

DNA alpha-glucosyltransferase activity (molecular function, GO:0033820)
- agt (DNA alpha-glucosyltransferase): enables, IDA PMID:6078540

DNA beta-glucosyltransferase activity (molecular function, GO:0033821)
- bgt (DNA beta-glucosyltransferase): enables, IDA PMID:6078540

DNA binding (molecular function, GO:0003677)
- ITEVIR: enables, IDA PMID:2543665

DNA clamp loader activity (molecular function, GO:0003689)
- 44: enables, IDA PMID:22194570
- 62: enables, IDA PMID:10585481

DNA endonuclease activity (molecular function, GO:0004520)
- segB (Putative endonuclease segB): enables, IDA PMID:18281701

DNA helicase activity (molecular function, GO:0003678)
- 41: enables, IDA PMID:10871615

DNA ligase activity (molecular function, GO:0003909)
- 30 (DNA ligase): enables, IDA PMID:16302964

DNA nuclease activity (molecular function, GO:0004536)
- 17: enables, IMP PMID:19109896

DNA polymerase activity (molecular function, GO:0034061)
- 43: enables, EXP PMID:1332748

DNA polymerase processivity factor activity (molecular function, GO:0030337)
- 45: enables, IMP PMID:10535942

DNA topoisomerase activity (molecular function, GO:0003916)
- 52: contributes to, IDA PMID:226976
- 60: contributes to, IDA PMID:226976
- 39: contributes to, IDA PMID:226976

DNA topoisomerase type II (double strand cut, ATP-hydrolyzing) activity (molecular function, GO:0003918)
- 52: enables, EXP PMID:226976
- 60: enables, EXP PMID:226976
- 39: enables, EXP PMID:226976

DNA-(apurinic or apyrimidinic site) endonuclease activity (molecular function, GO:0003906)
- P04418 (Endonuclease V): enables, IDA PMID:6254991

DNA-binding transcription repressor activity (molecular function, GO:0001217)
- ITEVIR: enables, IMP PMID:15361856

DNA-directed DNA polymerase activity (molecular function, GO:0003887)
- 43: enables, IDA PMID:1332748

DNA-directed RNA polymerase activity (molecular function, GO:0003899)
- 61: enables, IDA PMID:2422175

DNA-methyltransferase activity (molecular function, GO:0009008)
- DAM: enables, IDA PMID:7782299

NAD+-protein mono-ADP-ribosyltransferase activity (molecular function, GO:1990404)
- modA (NAD--protein ADP-ribosyltransferase modA): enables, IDA PMID:15489438

NAD+-protein-arginine ADP-ribosyltransferase activity (molecular function, GO:0106274)
- alt: enables, IDA PMID:173540; enables, IMP PMID:26395283; enables, IDA PMID:9193638
- modA: enables, IDA PMID:10634320; enables, IMP PMID:15489438
- modB (NAD--protein ADP-ribosyltransferase modB): enables, IDA PMID:16112649; enables, IDA PMID:10634320; enables, IMP PMID:15489438

RNA ligase (ATP) activity (molecular function, GO:0003972)
- Y10A (RNA ligase 2): enables, EXP PMID:17018278; enables, EXP PMID:12611899; enables, EXP PMID:16671895
- 63: enables, IMP PMID:333436; enables, EXP PMID:12766156; enables, EXP PMID:3036206

RNA-DNA hybrid ribonuclease activity (molecular function, GO:0004523)
- rnh: enables, IDA PMID:11376000

class I DNA-(apurinic or apyrimidinic site) endonuclease activity (molecular function, GO:0140078)
- P04418: enables, EXP PMID:8347626; enables, EXP PMID:6254991

dGMP kinase activity (molecular function, GO:0050316)
- 1 (Deoxynucleotide monophosphate kinase): enables, EXP PMID:8380573; enables, EXP PMID:5338507

dTMP kinase activity (molecular function, GO:0004798)
- 1: enables, EXP PMID:8380573; enables, EXP PMID:5338507

deoxycytidylate 5-hydroxymethyltransferase activity (molecular function, GO:0047153)
- 42 (Deoxycytidylate 5-hydroxymethyltransferase): enables, EXP PMID:562423; enables, EXP PMID:3284582

deoxynucleoside phosphate kinase activity, ATP as phosphate donor (molecular function, GO:0047507)
- 1: enables, IDA PMID:5338507

deoxynucleotide 3'-phosphatase activity (molecular function, GO:0047846)
- pseT (Polynucleotide kinase): enables, IDA PMID:199248

deoxyribodipyrimidine endonucleosidase activity (molecular function, GO:0033959)
- P04418: enables, EXP PMID:8347626; enables, EXP PMID:6254991

dihydrofolate reductase activity (molecular function, GO:0004146)
- frd (Dihydrofolate reductase): enables, IDA PMID:4936128

double-stranded DNA binding (molecular function, GO:0003690)
- motB (Transcription regulatory protein motB): enables, IDA PMID:29949907

double-stranded DNA endonuclease activity (molecular function, GO:1990238)
- ITEVIR: enables, IDA PMID:2543665

endonuclease activity (molecular function, GO:0004519)
- denB (Endonuclease IV): enables, IDA PMID:16971463
- ITEVIR: enables, IDA PMID:2543665; enables, IDA PMID:15361856
- 50 (Head completion nuclease): enables, IDA PMID:32056848
- 49 (Recombination endonuclease VII): enables, IDA PMID:2269300

exonuclease activity (molecular function, GO:0004527)
- 50: enables, IDA PMID:32056848

glycyl-radical enzyme activating activity (molecular function, GO:0043364)
- NRDG (Anaerobic ribonucleoside-triphosphate reductase-activating protein): enables, ISS

helicase activity (molecular function, GO:0004386)
- dda: enables, IDA PMID:7806534

identical protein binding (molecular function, GO:0042802)
- 6: enables, IPI with UniProtKB:P19060 PMID:19523898
- 5: enables, IPI with UniProtKB:P16009 PMID:15701513

lysozyme activity (molecular function, GO:0003796)
- 5: enables, IDA PMID:3157805; enables, EXP PMID:10217762; enables, IMP PMID:15701513
- 5.4: enables, IDA PMID:10217762
- E (Endolysin): enables, IDA PMID:1201752; enables, IDA PMID:4582731; enables, IDA PMID:4865643

molecular sequestering activity (molecular function, GO:0140313)
- rIII (Lysis inhibition accessory protein): enables, IDA PMID:22389108

nuclease activity (molecular function, GO:0004518)
- 17: enables, IDA PMID:18627466

peptidase inhibitor activity (molecular function, GO:0030414)
- pin (Host protease inhibitor): enables, IDA PMID:2838455

peptidoglycan beta-N-acetylmuramidase activity (molecular function, GO:0033922)
- 5.4: enables, IDA PMID:3157805

protein binding (molecular function, GO:0005515)
- asiA (10 kDa anti-sigma factor): enables, IPI with UniProtKB:P00579 PMID:11591686; enables, IPI with UniProtKB:P00579 PMID:18359804; enables, IPI with UniProtKB:P0A8V2 PMID:18359804
- 27: enables, IPI with UniProtKB:P16009 PMID:11823865; enables, IPI with UniProtKB:P16009 PMID:15701513
- 5: enables, IPI with UniProtKB:P17172 PMID:11823865; enables, IPI with UniProtKB:P17172 PMID:15701513
- 33 (Late transcription coactivator): enables, IPI with UniProtKB:P0A8V2 PMID:22135460

pyrimidine dimer DNA N-glycosylase activity (molecular function, GO:0000704)
- P04418: enables, IDA PMID:6254991

sequence-specific DNA binding (molecular function, GO:0043565)
- ITEVIR: enables, IMP PMID:15361856

sigma factor activity (molecular function, GO:0016987)
- 55 (RNA polymerase sigma-like factor): enables, IMP PMID:12496274

single-stranded DNA binding (molecular function, GO:0003697)
- motB: enables, IDA PMID:29949907

single-stranded DNA helicase activity (molecular function, GO:0017116)
- 41: enables, IDA PMID:8107085

site-specific DNA-methyltransferase (adenine-specific) activity (molecular function, GO:0009007)
- DAM: enables, EXP PMID:2510127; enables, EXP PMID:7782299

thymidylate synthase activity (molecular function, GO:0004799)
- TD (Thymidylate synthase): enables, IMP PMID:894793

type IV site-specific deoxyribonuclease activity (molecular function, GO:0032067)
- ipi1 (Internal protein I): enables, IMP PMID:17188297

zinc ion binding (molecular function, GO:0008270)
- ITEVIR: enables, IMP PMID:15361856
